Compound: WAY-335163
Species: Homo sapiens
Database: Probes & Drugs

Targets (6):
- LMNA (lamin A/C): biochemical pActivity 4.5
- MAPK1 (mitogen-activated protein kinase 1): biochemical pActivity 4.45
- RORC (RAR related orphan receptor C): biochemical pActivity 4.45
- MAPT (microtubule associated protein tau): biochemical pActivity 4.75
- GAA (alpha glucosidase): biochemical pActivity 5.6
- ALDH1A1 (aldehyde dehydrogenase 1 family member A1): biochemical pActivity 4.5
